# abnormal umbilical artery morphology

Organism: Mus musculus (genes given as human orthologs)
Source: Harmonizome dataset MPO Gene-Phenotype Associations
Set type: phenotype
Association: gene-phenotype associations from phenotyping studies of knockout mice
Measurement: association by various assays depending on phenotype

any structural anomaly of the paired arteries that bring unoxygenated blood back to the placenta from the dorsal aorta through the umbilical cord (Mammalian Phenotype Ontology, MP_0003230)

Genes (7):
- HOXA13 (homeobox A13)
- TBX4 (T-box transcription factor 4)
- ADM (adrenomedullin)
- BMP5 (bone morphogenetic protein 5)
- CDH5 (cadherin 5)
- DLL4 (delta like canonical Notch ligand 4)
- RAMP2 (receptor activity modifying protein 2)

Link: http://www.informatics.jax.org/searches/Phat.cgi?id=MP:0003230
